# Merkel Cell Polyomavirus Infection

Organism: Homo sapiens
Source: Harmonizome dataset DisGeNET Gene-Disease Associations
Set type: disease
Association: gene-disease associations curated from genetic association studies
Measurement: genetic association by data aggregation from genome-wide association and other genetic association studies

Genes (11):
CPVL, EGFR, EIF4EBP1, IL1A, IL1B, KIT, RASSF1, SHH, TCHH, TP53, VHLL

Link: https://www.disgenet.org/browser/0/1/0/C2698045
